Organism: Homo sapiens
Source: TFLink, small- and large-scale evidence

Targets (123):
ACOX1 ACSS2 AFP AGBL5 AKAP7 ANKRA2 ARMC8 ARPC5 ATG14 ATP5F1A BCL2L13 C11orf65 C2CD5 C2orf42 CAD CEP76 CEP95 CFAP418 CLCN7 COX6B1 CPLANE1 CPSF6 CRLF3 CTNNA1 CWC27
DCBLD1 DDX42 DHX16 DHX36 DLG1 ECT2 EPB41L2 EWSR1 EXT2 FMC1 FN1 GDPD1 GORAB GPBP1 GPR160 GPR35 HECTD1 HJV HSPA6 HUWE1 ICE2 IFRD1 IL1R1 ILF2 ITGA4
KAT7 KHDC4 KIFC3 KMT2E KYNU LAMB1 LAMTOR5 LDHA LGI3 LPP LRAT LYRM7 MAP3K20 MAPK6 MAT1A MCFD2 MED13 MED16 MYNN NARS1 NCAPD2 NCSTN NEK3 NKTR NOP58
NUP214 OCEL1 PABPC4 PAWR PBLD PCBP2 PGD PIGG PLXDC1 PNN POLR3E PPEF1 PRMT5 RAPGEF2 RBM39 RELN REV1 RGS3 RHOT1 SACM1L SAXO6 SCMH1 SELENOP SERGEF SETX
SF3A3 SF3B3 SFTPC SHF SLC20A2 SLC25A3 SRRM1 STOX2 TAFA1 TBCK TBX3 TIA1 TNRC6A TOGARAM2 UBAP2L UBN2 UGGT1 USB1 XPO1 XPO5 ZBTB38 ZDHHC7 ZNF106

Transcription factor: KDM1B (lysine demethylase 1B)
